Organism: Mus musculus
Source: miEAA, NPInter mature

microRNAs (17):
- mmu-miR-327
- mmu-miR-449a-5p
- mmu-miR-191-3p
- mmu-miR-384-3p
- mmu-miR-770-3p
- mmu-miR-449c-5p
- mmu-miR-542-3p
- mmu-miR-34a-5p
- mmu-miR-501-3p
- mmu-miR-34c-3p
- mmu-miR-449b
- mmu-miR-302c-3p
- mmu-miR-21a-3p
- mmu-miR-34b-3p
- mmu-miR-546
- mmu-miR-224-5p
- mmu-miR-1960

microRNA set: Txnl4b
